Set: layer 6 of PaS
Species: Mus musculus (genes given as human orthologs)
Database: Harmonizome dataset Allen Brain Atlas Adult Mouse Brain Tissue Gene Expression Profiles
Set type: tissue
Association: gene-tissue associations by differential expression of gene across tissues
Measurement: gene expression by in situ hybridization

High expression (324):
BMP8A, TRMT9B, CAP1, CDH20, SHOC1, MSR1, CPLX3, XRCC3, GXYLT2, SPIB, MFSD2B, COL5A1, CNOT7, TRIM59, TUBE1, RXFP1, PDLIM1, LRRC8B, GNG12, PRRT3, GZF1, TLE4, ARHGAP28, KIAA1217, MYBL1,
CXorf65, ATP7A, NCALD, AIRIM, EIF4A2, RAI14, SEPTIN7, POP4, PAFAH1B1, TMEM236, LIPM, CD34, ZDHHC9, CCN2, H1-6, UBE2W, MBNL2, CDC25C, ZBTB33, B3GALT2, THBS4, KHDRBS3, HCAR1, ANKRD29, KCND1,
HOXC10, PACS1, CCKBR, CERCAM, BPIFA2, MAPK1, PRRG4, NR3C1, RBBP4, MDGA2, GPI, BANF2, VKORC1L1, TEKT5, CCN1, SLAMF1, LSM11, NRP1, RELL1, SETD4, TRDMT1, PPID, NR3C2, PKHD1L1, SLC14A2,
SYT1, ASH1L, IGSF21, TRPA1, PRSS12, LLPH, POU4F2, MMP16, LOXL4, STARD6, DOK5, ARL13A, IPMK, PLXNA3, C8orf34, AGBL1, ZRANB3, UBE2I, DDX19A, RBM18, SLC8A1, CFAP36, HP1BP3, GMPR2, IREB2,
HSD17B6, FEZF2, ABRA, GRAMD1B, CPE, CUZD1, STC2, ERBIN, FGD5, PTK2, BPIFB2, INAVA, TLE1, NUDT19, ICA1, ELOVL7, MTERF2, ARHGAP25, TRIB2, DTWD1, UBXN2B, HIVEP1, FHIP1B, KAT14, RNF212,
GPR161, GALNT9, CDH18, LYG1, PDE4A, DSG2, CCDC27, RSF1, MAP3K21, SYNJ1, GALE, SLC1A2, GOSR1, REM1, ELF2, HOXD13, RAB26, ATP2A2, PDE1A, POU5F2, ZSCAN10, TSLP, CD6, ALDH1B1, CIBAR1,
ATP12A, GPD2, RPRM, MGAM, SATB1, G3BP2, TWF2, LOXL2, IL38, IFT43, NXPH3, SDK2, ALPK2, FBXL5, PIN4, DKK3, MAPK10, TMEM200A, CORT, EI24, C17orf67, TRHDE, COBLL1, TBC1D24, ZSWIM5,
OR5AR1, IGFBP4, UNCX, PLXNA2, PCSK5, NEU3, E2F1, CTSW, PTPRE, SYCE2, IER5, ZMIZ2, CHSY3, SH3GL3, LGALS2, NFYA, TMBIM4, PLA2G3, DYNC1H1, RASSF10, KIF20A, ASXL1, ETV5, BAIAP2L2, PGM2,
DSC3, SOAT2, MSRB2, EFR3A, BRD9, NLRP6, CC2D1B, NEMP2, ADGRA1, FBLN2, WNT10A, QTMAN, EFHD2, ADORA1, NKAP, CHMP2B, ACTR1A, GLI3, GPR82, SYNGR1, CCL4, SERPINI1, ATP8B2, ARHGAP26, SLC60A1,
MRGPRX1, DHTKD1, MAPK8, OR4D5, SCAI, ITGA5, PTK7, TCF4, NGF, SAMD8, OR6A2, SLC2A2, TRMT44, DLG1, UMOD, BMP3, PRKAG2, TRPV6, TTC9B, PRKCZ, NUDT4, NPAT, RHPN2, TAF9, IL1RAPL2,
PDCD1LG2, MAN2A1, SHB, PSD3, ZFP28, NR2F2, LDB2, DIRAS2, MYADM, ABTB1, ZNF830, RARG, ZNF239, MMACHC, MEF2D, SIRPB1, SNX30, PCDHB4, DHH, AGBL4, CDH11, LRRC19, OSMR, ASAP1, IFT54,
TBR1, DEPDC1B, SPINT1, NDUFAF8, PRRT4, LOC102723903, RAB5B, TATDN2, COMMD2, DOC2A, MTCL3, COX4I2, SYNJ2, TNRC6B, BTBD8, SACK1F, OSBPL10, BTG2, NDST1, SLC30A7, DKK1, PRSS45P, NOAZFP, SHISA5, DMRT2,
TPPP, OSBPL11, AP4E1, CRYZL1, BTBD10, H2BC4, ACIN1, DLX3, ANTXR1, SLAMF6, GRP, TDRD1, FBXL16, NDRG3, EFNB1, OR11L1, PHC1, MAP7D1, ST3GAL1, SULF2, ADAM10, TOP2B, LPCAT3, PABPC5

Low expression (300):
NID2, PLPP4, CD5L, LAT2, ASF1B, TBC1D10C, MORC4, FFAR4, ENO4, MMP11, C16orf54, GKAP1, NXNL2, GCFC2, HOXB6, TAPBPL, STEAP3, AMER1, DNAJC19, DPM3, RAG2, DDX3Y, GJA8, CTSK, NAA80,
PDP2, POU2AF3, CDKAL1, ZNF217, IRX4, TAS2R60, GNG7, CDC42EP5, SDCBP2, CAPN9, SLC67A2, KERA, RPP30, ZDHHC19, LRMDA, SMPD2, COL6A6, MCM9, SLC38A10, LIPH, TAFA5, ZFP69, ITPKB, PIGV, SCPEP1,
ZNF618, LRRC61, DERL3, UFSP1, SLC2A3, TMEM260, EXD1, PPFIA1, CAPN5, C8orf58, NEK5, IFNK, MIP, RSU1, CABP2, PARP16, TMEM171, GRID2IP, CCDC34, PLA2R1, CFAP54, GPR156, MROH6, MAP3K19, KCTD21,
UBE2T, SPAST, CREB3L1, PNP, NAT1, PTPN13, DACH2, SLC25A25, USP18, ACRV1, SFRP2, ZMPSTE24, PKD2L2, CD53, SEMA3D, BIRC5, PDK4, MESD, DNM2, HSD17B2, SLC30A10, GPX2, ADGRF5, PAX2, TFPI,
DNAJB4, NDC80, TCAF2, OLIG3, ALPG, PAPPA2, ZNF462, DNMT3B, RPP21, NRIP2, MSL1, ZBTB49, CDR2, NOP9, GGH, ART4, ZBTB24, RASIP1, SIX1, ADAM28, RAB44, NUBP2, RTN4IP1, KLHDC8B, IL4,
C5orf46, NSUN4, SCARA5, WDFY4, TOMM40, CST8, LIPT2, HYAL4, CLDN6, LRCH1, RIOK1, AP5B1, TEX261, CHRM5, ACTR5, TMPRSS5, MMP7, CCDC177, HAS1, LMCD1, MRGPRX3, GLIPR2, FBLN7, LRRC27, MMP27,
TNIP3, TEX36, ZNF521, KCNH2, TNN, EVX1, VWA3A, COL9A2, MUSK, PUDP, BSPRY, C3orf52, HDAC10, SPAG7, CALR3, OR13C8, NFATC1, UBLCP1, TIGD3, ALKBH1, EDN2, DCK, SLC35D2, INTS2, AGRN,
POLR2B, SULT1C3, CRYZ, CYB5D1, ART3, PDZD7, HCN3, VAV1, TIMP3, TRIP11, LOC101929469, AAR2, PPP4C, UPK3B, ALS2, CLEC4D, BMX, POLDIP3, HAPSTR1, DPY19L4, SIM1, CAMK2D, GLT6D1, HACL1, INSL5,
CEP162, BATF, GPAT2, HPN, GLRA1, COL4A6, TBXAS1, DECR1, DCAF10, ZNF608, AVPR2, TXNRD3, NUP98, SRD5A3, MTARC1, MCM8, MYCBPAP, IQCJ, BET1, MASP2, TGFBR2, TRPM5, KIF26B, GLG1, BBS2,
STX18, NSG1, SERPINE2, WDR46, ZNF780B, A2M, OXLD1, RAB32, CCR2, GLI2, PKD1L1, BSND, MRPL13, SEC24C, BCL2L12, CAPN1, CCNDBP1, TAPBP, SLC39A12, TRPM3, GPR153, C8G, HPCAL1, PLD5, GPX1,
SLC23A3, ZBTB7C, MEGF11, ALOX5, ADAMTS13, MMP15, CLRN3, PPIH, ANKFN1, UPK1B, HMGCLL1, KIF12, STEAP1, DDB2, SPP1, FMNL3, ELOF1, ZC2HC1C, MPZL3, CSHL1, EFHC2, IL17RC, GSTO2, LYZL4, TAS2R1,
CTXN2, TTF2, FKBP11, GUCD1, OR1D2, EBF3, ORAI1, CD300LG, FAM170B, TKT, RAB37, AXIN1, ACTL6A, ADPRH, UNG, TREX1, HLX, SPPL2C, FABP4, C9orf85, RTL3, BLTP2, P2RY13, MRPL19, MRO
